Transcription factor: ZNF93 (zinc finger protein 93)
Species: Homo sapiens
Database: ChEA3 tissue library, cervix
Content: genes co-expressed with the factor in samples of this tissue

Co-expressed genes (300):
ABI1, MORC3, STK17B, DSE, STEAP2, TMCC3, STAM2, ZNF681, CLDND1, CHMP2B, BCAP29, STX7, VPS4B, GUCY1B1, INHBA, SQOR, DCUN1D1, MTMR6, ELF1, ARL13B, AREG, PPP2R3C, ELOVL7, DUSP6, CDC26,
ATP6V1D, TBC1D23, DNAJC3, CD274, B3GNT5, SRP54, SLC31A2, CWF19L2, SIRPA, UBE2D3, ANXA1, DUSP10, ZNF585B, RAC2, PARP11, SYK, CMTM6, NRIP3, VPS26A, DNAJB14, ACTR3, BAZ1A, NSUN3, SELENOT, CNIH1,
DNAJB6, CXCL3, PPIL4, USP16, CAPZA2, AP000936.1, BMP2K, LAMP2, ZNF701, RP2, UBE2W, GBP3, MREG, PDCD1LG2, MMP1, TMEM255B, ZNF542P, MB21D2, NUMB, UBE2N, SNAP23, MARCHF7, TMEM50A, SNX6, FMO4,
SYPL1, UFM1, ADAM19, CA2, GPBP1, SMIM30, SP100, HTR7, IFT74, SNRPB2, ANKRD22, RAB8B, DAPP1, GALNT4, ITGA4, ZNF624, FYTTD1, RALB, TUT7, ABRACL, QTMAN, PSMA3, SUMO1, MSANTD3, CHMP5,
ENPP4, SMIM3, HECA, SHOC2, SEPTIN7, RAB2A, ZNF433, ATP6V1G1, SCFD1, MYEF2, OSBPL8, ARPC2, ULBP2, RBIS, CNIH4, TAF13, KLF6, ELOC, SLC8A1, MBNL1, PSMA6, ARAP2, CWC22, SCOC, ZHX2,
FRMD4B, ZNF518B, HACD4, CDC42, CALM2, WBP4, GNAQ, ZNF654, MYL6, ARFGAP3, PSMC6, PSTPIP2, ARFIP1, PI4K2B, XRN2, TCEAL8, ARRDC4, LRRC8C, GLIPR1, LPXN, FNIP2, GTF2F2, LACC1, GRIP1, ZNF91,
CLEC17A, PAQR3, ARHGAP20, ARL3, KLHL28, MLF1, COMMD2, PNRC2, KBTBD8, QKI, LIG4, RPSAP52, KCNJ15, MYL12A, TMEM17, GADD45A, MOB3B, EMB, PTPN12, CHMP3, GPAT3, PEX2, ARL4C, AKT3, TMOD3,
KRABD5, RPL21, INIP, SNAPC1, DDX6, ZNF763, BTBD10, IFNAR1, RCBTB2, CEP135, LPCAT2, ARPC5, ZNF267, CXCL1, RAB18, TICAM2, FBXL5, MOB1A, ARHGAP25, DCPH1, RAB21, HPSE, ELK3, CXCL2, YPEL5,
MTSS1, FASTKD2, ANTXR2, NRXN3, NFKB1, MRPS33, MAPRE1, GM2A, SKAP2, ARSK, IRF9, ZFP3, CLIC2, TANK, DPH3, RNF141, NEK11, TXNDC9, HMGB1, PPIG, TRMT6, TLE4, ZNF585A, STX12, PNPLA8,
SCP2, EIF1AXP1, DCK, TNFAIP3, TXNL1, NBN, XIAP, KGD4, TOR1AIP1, CYLD, CNTRL, RYBP, DNAJB9, CASP3, RSU1, LAMTOR3, PTGS2, CAPZA1, MYL12B, PRDM2, POMP, OSTC, SGK3, SDCCAG8, GOLT1B,
CSTA, CD40, PHF11, PTPN1, ABHD13, STAMBP, STAP2, RIT1, MRPL50, UBE2L6, LARP7, IL7R, ZNF582, ITSN2, PLEKHF2, SLC25A30, LRRIQ3, PAFAH1B2, ZNF626, ZNF354C, PALM2AKAP2, DYNC1I2, MTND2P12, IL1B, RAP1A,
C3orf38, RPL21P126, PBDC1, PRKAG2, TBX18, FRMD3, PUS10, SLFN13, RALA, SEC62, NAA20, CMTM7, CMTM3, LYPLAL1, COX16, CGGBP1, GTF2A1, FBXW7, TFPI2, SH3YL1, ARPC3, RAB3GAP1, GSKIP, UBASH3B, MAP3K7CL
